Regulon: AT1G77200 binding targets (part 1 of 3)
Species: Arabidopsis thaliana
Database: Plant Cistrome DAP-seq (O'Malley et al. 2016)
Family: AP2EREBP
Product: Integrase-type DNA-binding superfamily protein
GEO sample: GSM1925024
Assay: DAP-seq on PCR-amplified, unmethylated leaf genomic DNA
Peaks: 21450
Target rule: peak summit from 1,000 bp upstream to 200 bp downstream of the gene start

Genes with a peak near their start (6649):
2-Cys Prx B, 3BETAHSD/D1, 3xHMG-box1, 3xHMG-box2, 4CL8, 5PTASE11, 5PTase12, AACT1, AAE1, AAE12, AAE14, AAE15, AAE3, AAO3, AAP1, AAP8, AAPT1, AAR3, AARE, AAT, ABA1, ABA2, ABA3, ABCA2, ABCA6,
ABCA8, ABCB1, ABCB15, ABCB16, ABCB22, ABCB9, ABCC7, ABCD2, ABCE2, ABCG12, ABCG15, ABCG19, ABCG21, ABCG27, ABCG31, ABCG32, ABCG41, ABCG5, ABCG7, ABCI10, ABCI15, ABCI16, ABCI18, ABCI19, ABCI20,
ABCI21, ABF1, ABI4, ABO5, ABR1, ACA4, ACA7, ACA8, ACBP4, ACBP5, ACD1-LIKE, ACD32.1, ACHT2, ACHT3, ACHT4, ACI1, ACO1, ACR5, ACR7, ACR8, ACR9, ACS10, ACS4, ACS8, ACT7,
ACYB-2, ADA2A, ADCL, ADF11, ADF6, ADK, ADK1, ADR1-L2, ADS2, ADT1, AFH1, AFP1, AFP2, AGD13, AGD6, AGD8, AGF1, AGG3, AGL103, AGL14, AGL15, AGL24, AGL30, AGL34, AGL52,
AGL58, AGL65, AGL67, AGL71, AGL75, AGL93, AGL94, AGL98, AGO10, AGP1, AGP17, AGP18, AGP23, AGP27, AGP6, AGP9, AGT2, AHG1, AHP5, AIG2L, AIRP1, AIRP2, AK-HSDH II, AK-LYS1, AKN2,
AKR2, AKR4C10, AKR4C11, AKRP, AlaAT1, ALB4, ALC, ALDH12A1, ALE2, ALF4, ALG12, ALG3, ALKBH2, ALMT9, ALPHA-VPE, AMK2, AMP1, AMR1, AMSH1, AMT1;3, AMT1;4, AN, ANK1, ANNAT1, ANT,
AOP3, AP4.3A, APC3, APC4, APC7, APD2, APE1, APEM9, APG10, APG8A, APG8H, APK1A, APK2B, APK3, APL, APO1, APRL4, APRL7, APRR4, APTX, AR781, AR791, ARA-2, ARA4, ARAD2,
ARASP, ARC6, ARF1, ARF10, ARF16, ARF17, ARF18, ARF19, ARF2, ARF4, ARF6, ARFA1D, ARFC1, ARGAH2, ARI15, ARI2, ARI8, ARIA, ARL1, ARLA1C, arpc2b, ARR6, ARSK1, ASA2, ASF1B,
ASG3, ASG4, ASG5, ASHR2, ASIL2, ASN1, ASPGA1, AT-IE, AT-P4H-1, At17.1, AT1G01130, AT1G01210, AT1G01230, AT1G01240, AT1G01305, AT1G01310, AT1G01350, AT1G01390, AT1G01440, AT1G01448, AT1G01453, AT1G01471, AT1G01500, AT1G01810, AT1G01870,
AT1G01930, AT1G01940, AT1G01990, AT1G02020, AT1G02060, AT1G02070, AT1G02074, AT1G02160, AT1G02210, AT1G02270, AT1G02305, AT1G02330, AT1G02370, AT1G02380, AT1G02405, AT1G02410, AT1G02540, AT1G02550, AT1G02710, AT1G02890, AT1G02960, AT1G02965, AT1G03020, AT1G03022, AT1G03106,
AT1G03150, AT1G03220, AT1G03260, AT1G03270, AT1G03350, AT1G03370, AT1G03520, AT1G03560, AT1G03570, AT1G03620, AT1G03687, AT1G03700, AT1G03730, AT1G03740, AT1G03760, AT1G03810, AT1G03910, AT1G04140, AT1G04171, AT1G04200, AT1G04290, AT1G04300, AT1G04360, AT1G04430, AT1G04560,
AT1G04570, AT1G04625, AT1G04670, AT1G04684, AT1G04770, AT1G04778, AT1G04830, AT1G04910, AT1G04945, AT1G04985, AT1G05030, AT1G05070, AT1G05080, AT1G05140, AT1G05270, AT1G05380, AT1G05562, AT1G05720, AT1G05730, AT1G05740, AT1G05770, AT1G05780, AT1G05860, AT1G05920, AT1G06000,
AT1G06002, AT1G06010, AT1G06120, AT1G06137, AT1G06148, AT1G06200, AT1G06210, AT1G06330, AT1G06640, AT1G06650, AT1G06720, AT1G06730, AT1G06750, AT1G06840, AT1G06923, AT1G07020, AT1G07030, AT1G07070, AT1G07119, AT1G07128, AT1G07170, AT1G07500, AT1G07580, AT1G07590, AT1G07615,
AT1G07660, AT1G07728, AT1G07820, AT1G07840, AT1G07870, AT1G07901, AT1G08005, AT1G08040, AT1G08165, AT1G08210, AT1G08390, AT1G08530, AT1G08710, AT1G08760, AT1G08800, AT1G08845, AT1G08870, AT1G08890, AT1G09220, AT1G09260, AT1G09280, AT1G09310, AT1G09390, AT1G09460, AT1G09483,
AT1G09490, AT1G09575, AT1G09580, AT1G09640, AT1G09730, AT1G09750, AT1G09794, AT1G09820, AT1G09870, AT1G09995, AT1G10090, AT1G10350, AT1G10410, AT1G10530, AT1G10585, AT1G10657, AT1G10690, AT1G10720, AT1G10747, AT1G10770, AT1G10865, AT1G10980, AT1G11090, AT1G11100, AT1G11110,
AT1G11125, AT1G11160, AT1G11220, AT1G11230, AT1G11380, AT1G11390, AT1G11540, AT1G11550, AT1G11560, AT1G11572, AT1G11608, AT1G11640, AT1G11655, AT1G11765, AT1G11785, AT1G11820, AT1G11850, AT1G11915, AT1G11920, AT1G11930, AT1G11960, AT1G11970, AT1G12000, AT1G12030, AT1G12064,
AT1G12150, AT1G12160, AT1G12230, AT1G12310, AT1G12380, AT1G12411, AT1G12423, AT1G12440, AT1G12470, AT1G12490, AT1G12500, AT1G12665, AT1G12760, AT1G12775, AT1G12870, AT1G12890, AT1G13030, AT1G13040, AT1G13350, AT1G13370, AT1G13390, AT1G13460, AT1G13490, AT1G13608, AT1G13610,
AT1G13780, AT1G13820, AT1G13930, AT1G14205, AT1G14450, AT1G14560, AT1G14590, AT1G14670, AT1G14680, AT1G14686, AT1G14770, AT1G14780, AT1G14890, AT1G14910, AT1G14930, AT1G14940, AT1G15140, AT1G15150, AT1G15165, AT1G15170, AT1G15320, AT1G15330, AT1G15530, AT1G15540, AT1G15590,
AT1G15772, AT1G15810, AT1G15825, AT1G15830, AT1G15850, AT1G15860, AT1G15900, AT1G15940, AT1G15970, AT1G16020, AT1G16022, AT1G16230, AT1G16290, AT1G16445, AT1G16450, AT1G16480, AT1G16489, AT1G16520, AT1G16650, AT1G16680, AT1G16700, AT1G16705, AT1G16740, AT1G16770, AT1G16800,
AT1G16840, AT1G16850, AT1G16916, AT1G16930, AT1G17147, AT1G17340, AT1G17350, AT1G17520, AT1G17615, AT1G17620, AT1G17630, AT1G17670, AT1G17940, AT1G18070, AT1G18265, AT1G18270, AT1G18280, AT1G18415, AT1G18430, AT1G18440, AT1G18486, AT1G18490, AT1G18680, AT1G18745, AT1G19025,
AT1G19110, AT1G19130, AT1G19190, AT1G19200, AT1G19290, AT1G19310, AT1G19400, AT1G19410, AT1G19460, AT1G19485, AT1G19500, AT1G19530, AT1G19680, AT1G19690, AT1G19710, AT1G19740, AT1G19750, AT1G19835, AT1G19960, AT1G19970, AT1G19980, AT1G20070, AT1G20100, AT1G20110, AT1G20132,
AT1G20270, AT1G20280, AT1G20290, AT1G20300, AT1G20420, AT1G20460, AT1G20480, AT1G20490, AT1G20530, AT1G20580, AT1G20590, AT1G20600, AT1G20691, AT1G20720, AT1G20810, AT1G20823, AT1G20967, AT1G20990, AT1G21010, AT1G21050, AT1G21060, AT1G21160, AT1G21380, AT1G21470, AT1G21480,
AT1G21528, AT1G21660, AT1G21670, AT1G21680, AT1G21770, AT1G21790, AT1G22040, AT1G22065, AT1G22180, AT1G22200, AT1G22270, AT1G22470, AT1G22610, AT1G22700, AT1G22720, AT1G22730, AT1G22830, AT1G22870, AT1G22885, AT1G22890, AT1G22960, AT1G23030, AT1G23040, AT1G23074, AT1G23100,
AT1G23110, AT1G23149, AT1G23150, AT1G23180, AT1G23220, AT1G23250, AT1G23270, AT1G23300, AT1G23410, AT1G23560, AT1G23600, AT1G23610, AT1G23660, AT1G23830, AT1G23880, AT1G23970, AT1G24160, AT1G24290, AT1G24320, AT1G24330, AT1G24350, AT1G24420, AT1G24510, AT1G24575, AT1G24600,
AT1G24610, AT1G24620, AT1G24735, AT1G25320, AT1G25360, AT1G25400, AT1G25420, AT1G25682, AT1G26100, AT1G26160, AT1G26200, AT1G26250, AT1G26270, AT1G26290, AT1G26450, AT1G26490, AT1G26500, AT1G26590, AT1G26640, AT1G26650, AT1G26660, AT1G26665, AT1G26797, AT1G27000, AT1G27050,
AT1G27090, AT1G27100, AT1G27120, AT1G27135, AT1G27150, AT1G27170, AT1G27200, AT1G27210, AT1G27213, AT1G27470, AT1G27480, AT1G27570, AT1G27590, AT1G27610, AT1G27620, AT1G27640, AT1G27710, AT1G27860, AT1G27880, AT1G27890, AT1G27990, AT1G28070, AT1G28100, AT1G28250, AT1G28281,
AT1G28500, AT1G28510, AT1G28530, AT1G28540, AT1G28570, AT1G28610, AT1G28650, AT1G28660, AT1G28680, AT1G28685, AT1G28690, AT1G28815, AT1G29030, AT1G29041, AT1G29250, AT1G29270, AT1G29290, AT1G29470, AT1G29530, AT1G29540, AT1G29660, AT1G29670, AT1G29720, AT1G29790, AT1G29800,
AT1G30200, AT1G30260, AT1G30350, AT1G30475, AT1G30580, AT1G30590, AT1G30680, AT1G30760, AT1G30780, AT1G30800, AT1G30920, AT1G31090, AT1G31150, AT1G31175, AT1G31240, AT1G31410, AT1G31490, AT1G31550, AT1G31720, AT1G31760, AT1G31790, AT1G31870, AT1G31910, AT1G31940, AT1G31990,
AT1G32020, AT1G32120, AT1G32172, AT1G32250, AT1G32260, AT1G32280, AT1G32290, AT1G32337, AT1G32420, AT1G32470, AT1G32530, AT1G32760, AT1G32780, AT1G32928, AT1G32950, AT1G33010, AT1G33170, AT1G33230, AT1G33250, AT1G33260, AT1G33265, AT1G33270, AT1G33330, AT1G33415, AT1G33600,
AT1G33670, AT1G33680, AT1G33709, AT1G33860, AT1G33880, AT1G34046, AT1G34047, AT1G34110, AT1G34150, AT1G34220, AT1G34315, AT1G34340, AT1G34350, AT1G34419, AT1G34580, AT1G34630, AT1G35330, AT1G35375, AT1G35430, AT1G35500, AT1G35890, AT1G36050, AT1G36060, AT1G36095, AT1G36150,
AT1G36310, AT1G36640, AT1G36745, AT1G36925, AT1G36942, AT1G37000, AT1G37162, AT1G38950, AT1G40104, AT1G42525, AT1G43245, AT1G43580, AT1G43665, AT1G43666, AT1G43722, AT1G44085, AT1G44125, AT1G44414, AT1G44542, AT1G44674, AT1G44740, AT1G44770, AT1G44780, AT1G44790, AT1G44920,
AT1G44970, AT1G45010, AT1G45110, AT1G45170, AT1G45180, AT1G45207, AT1G45231, AT1G45236, AT1G45248, AT1G45688, AT1G46696, AT1G47265, AT1G47271, AT1G47310, AT1G47340, AT1G47390, AT1G47495, AT1G47497, AT1G47660, AT1G47670, AT1G47813, AT1G47915, AT1G47920, AT1G48145, AT1G48150,
AT1G48160, AT1G48170, AT1G48325, AT1G48590, AT1G48660, AT1G48690, AT1G48698, AT1G48750, AT1G48820, AT1G48830, AT1G48840, AT1G48860, AT1G48870, AT1G48980, AT1G49015, AT1G49032, AT1G49140, AT1G49150, AT1G49170, AT1G49200, AT1G49250, AT1G49280, AT1G49390, AT1G49475, AT1G49500,
AT1G49650, AT1G49730, AT1G49740, AT1G49750, AT1G49832, AT1G49850, AT1G49870, AT1G50040, AT1G50190, AT1G50270, AT1G50290, AT1G50450, AT1G50510, AT1G50660, AT1G50680, AT1G50690, AT1G50910, AT1G50920, AT1G50954, AT1G50980, AT1G51090, AT1G51130, AT1G51240, AT1G51320, AT1G51370,
AT1G51380, AT1G51402, AT1G51405, AT1G51410, AT1G51560, AT1G51720, AT1G51840, AT1G52100, AT1G52220, AT1G52270, AT1G52320, AT1G52342, AT1G52630, AT1G52660, AT1G52750, AT1G52790, AT1G52860, AT1G52990, AT1G53010, AT1G53039, AT1G53060, AT1G53080, AT1G53200, AT1G53210, AT1G53220,
AT1G53340, AT1G53345, AT1G53400, AT1G53530, AT1G53542, AT1G53633, AT1G53640, AT1G53760, AT1G53780, AT1G53785, AT1G53801, AT1G53980, AT1G54050, AT1G54070, AT1G54215, AT1G54217, AT1G54290, AT1G54300, AT1G54420, AT1G54460, AT1G54500, AT1G54520, AT1G54530, AT1G54670, AT1G54890,
AT1G54920, AT1G55030, AT1G55040, AT1G55045, AT1G55090, AT1G55152, AT1G55160, AT1G55220, AT1G55365, AT1G55380, AT1G55430, AT1G55546, AT1G55590, AT1G55625, AT1G55630, AT1G55790, AT1G55800, AT1G55820, AT1G55840, AT1G55880, AT1G55890, AT1G55950, AT1G56020, AT1G56080, AT1G56085,
AT1G56180, AT1G56270, AT1G56345, AT1G56350, AT1G56385, AT1G56423, AT1G56553, AT1G56612, AT1G56710, AT1G57550, AT1G57610, AT1G57613, AT1G57630, AT1G57730, AT1G57770, AT1G58007, AT1G58037, AT1G58120, AT1G58122, AT1G58170, AT1G58235, AT1G58248, AT1G58590, AT1G58602, AT1G59550,
AT1G59660, AT1G59833, AT1G59835, AT1G59860, AT1G59960, AT1G59970, AT1G60200, AT1G60230, AT1G60380, AT1G60400, AT1G60505, AT1G60525, AT1G60545, AT1G60580, AT1G60730, AT1G60740, AT1G60750, AT1G60760, AT1G60990, AT1G61065, AT1G61100, AT1G61390, AT1G61400, AT1G61575, AT1G61590,
AT1G61610, AT1G61620, AT1G61640, AT1G61750, AT1G61770, AT1G61780, AT1G61850, AT1G61920, AT1G62010, AT1G62045, AT1G62050, AT1G62301, AT1G62330, AT1G62333, AT1G62410, AT1G62422, AT1G62490, AT1G62730, AT1G62790, AT1G62820, AT1G62880, AT1G62970, AT1G63080, AT1G63230, AT1G63240,
AT1G63310, AT1G63340, AT1G63410, AT1G63420, AT1G63535, AT1G63540, AT1G63580, AT1G63660, AT1G63730, AT1G63820, AT1G63830, AT1G63980, AT1G64255, AT1G64330, AT1G64385, AT1G64405, AT1G64450, AT1G64470, AT1G64490, AT1G64500, AT1G64580, AT1G64610, AT1G64760, AT1G64820, AT1G64890,
AT1G65010, AT1G65020, AT1G65030, AT1G65032, AT1G65070, AT1G65080, AT1G65170, AT1G65270, AT1G65342, AT1G65570, AT1G65830, AT1G65950, AT1G66130, AT1G66235, AT1G66360, AT1G66480, AT1G66500, AT1G66510, AT1G66650, AT1G66760, AT1G66790, AT1G66820, AT1G66870, AT1G66890, AT1G67105,
AT1G67280, AT1G67310, AT1G67340, AT1G67350, AT1G67360, AT1G67365, AT1G67480, AT1G67510, AT1G67590, AT1G67620, AT1G67820, AT1G67856, AT1G67860, AT1G67900, AT1G67920, AT1G67950, AT1G68180, AT1G68250, AT1G68270, AT1G68340, AT1G68350, AT1G68360, AT1G68470, AT1G68500, AT1G68568,
AT1G68570, AT1G68580, AT1G68700, AT1G68770, AT1G68820, AT1G68940, AT1G69080, AT1G69430, AT1G69460, AT1G69470, AT1G69520, AT1G69790, AT1G69860, AT1G69900, AT1G70000, AT1G70050, AT1G70150, AT1G70270, AT1G70350, AT1G70360, AT1G70400, AT1G70450, AT1G70480, AT1G70590, AT1G70640,
AT1G70650, AT1G70990, AT1G71170, AT1G71210, AT1G71280, AT1G71290, AT1G71370, AT1G71410, AT1G71420, AT1G71430, AT1G71490, AT1G71500, AT1G71530, AT1G71690, AT1G71760, AT1G71828, AT1G71840, AT1G71850, AT1G71865, AT1G71910, AT1G71940, AT1G71950, AT1G72070, AT1G72080, AT1G72090,
AT1G72110, AT1G72120, AT1G72130, AT1G72160, AT1G72170, AT1G72175, AT1G72240, AT1G72270, AT1G72430, AT1G72500, AT1G72530, AT1G72720, AT1G72860, AT1G72880, AT1G73020, AT1G73066, AT1G73180, AT1G73320, AT1G73480, AT1G73530, AT1G73550, AT1G73560, AT1G73570, AT1G73602, AT1G73750,
AT1G73760, AT1G73810, AT1G73850, AT1G73875, AT1G73885, AT1G73920, AT1G73940, AT1G73970, AT1G74010, AT1G74120, AT1G74130, AT1G74240, AT1G74330, AT1G74350, AT1G74370, AT1G74410, AT1G74545, AT1G74730, AT1G74840, AT1G75000, AT1G75090, AT1G75170, AT1G75180, AT1G75190, AT1G75210,
AT1G75280, AT1G75295, AT1G75340, AT1G75370, AT1G75388, AT1G75460, AT1G75590, AT1G75670, AT1G75710, AT1G75860, AT1G75870, AT1G75891, AT1G75900, AT1G76020, AT1G76050, AT1G76065, AT1G76170, AT1G76185, AT1G76270, AT1G76380, AT1G76440, AT1G76450, AT1G76570, AT1G76590, AT1G76620,
AT1G76640, AT1G76728, AT1G76740, AT1G76840, AT1G76880, AT1G76920, AT1G76960, AT1G76965, AT1G76970, AT1G77010, AT1G77122, AT1G77250, AT1G77340, AT1G77350, AT1G77405, AT1G77420, AT1G77480, AT1G77600, AT1G77640, AT1G77680, AT1G77750, AT1G77770, AT1G77780, AT1G77830, AT1G77840,
AT1G77880, AT1G77940, AT1G77992, AT1G78010, AT1G78030, AT1G78040, AT1G78060, AT1G78070, AT1G78230, AT1G78280, AT1G78400, AT1G78450, AT1G78480, AT1G78530, AT1G78560, AT1G78620, At1g78690p, AT1G78760, AT1G78780, AT1G78850, AT1G78880, AT1G78882, AT1G78890, AT1G79030, AT1G79150,
AT1G79160, AT1G79170, AT1G79190, AT1G79290, AT1G79300, AT1G79510, AT1G79570, AT1G79600, AT1G79620, AT1G79660, AT1G79870, AT1G80060, AT1G80130, AT1G80133, AT1G80230, AT1G80245, AT1G80290, AT1G80380, AT1G80500, AT1G80510, AT1G80530, AT1G80550, AT1G80580, AT1G80630, AT1G80640,
AT1G80745, AT1G80750, AT1G80930, AT1G80940, AT2G01008, AT2G01010, AT2G01020, AT2G01021, AT2G01023, AT2G01060, AT2G01070, AT2G01422, AT2G01480, AT2G01680, AT2G01710, AT2G01720, AT2G01740, AT2G01790, AT2G01990, AT2G02023, AT2G02030, AT2G02060, AT2G02061, AT2G02510, AT2G02730,
AT2G02780, AT2G02835, AT2G03110, AT2G03180, AT2G03230, AT2G03250, AT2G03270, AT2G03310, AT2G03330, AT2G03360, AT2G03370, AT2G03380, AT2G03490, AT2G03565, AT2G03690, AT2G03740, AT2G04080, AT2G04090, AT2G04100, AT2G04190, AT2G04280, AT2G04480, AT2G04495, AT2G04540, AT2G04750,
AT2G04790, AT2G04865, AT2G04900, AT2G05060, AT2G05250, AT2G05260, AT2G05500, AT2G05510, AT2G05580, AT2G05590, AT2G05645, AT2G05752, AT2G05755, AT2G05765, AT2G05812, AT2G05830, AT2G05920, AT2G05995, AT2G06040, AT2G06166, AT2G06420, AT2G06500, AT2G06562, AT2G06845, AT2G07521,
AT2G07687, AT2G07750, AT2G08986, AT2G09838, AT2G09970, AT2G09990, AT2G10020, AT2G10602, AT2G10921, AT2G11462, AT2G11623, AT2G11626, AT2G12290, AT2G12400, AT2G13430, AT2G13440, AT2G13450, AT2G13660, AT2G13690, AT2G13960, AT2G14000, AT2G14045, AT2G14070, AT2G14095, AT2G14255,
AT2G14288, AT2G14289, AT2G14520, AT2G14692, AT2G14846, AT2G14860, AT2G14870, AT2G15110, AT2G15270, AT2G15320, AT2G15345, AT2G15420, AT2G15555, AT2G15560, AT2G15695, AT2G15860, AT2G16019, AT2G16020, AT2G16230, AT2G16240, AT2G16290, AT2G16340, AT2G16360, AT2G16592, AT2G16595,
AT2G16660, AT2G16710, AT2G16750, AT2G16800, AT2G16900, AT2G16955, AT2G16960, AT2G16980, AT2G16990, AT2G17140, AT2G17150, AT2G17280, AT2G17350, AT2G17360, AT2G17442, AT2G17630, AT2G17845, AT2G17850, AT2G17930, AT2G17940, AT2G18190, AT2G18193, AT2G18196, AT2G18210, AT2G18520,
AT2G18560, AT2G18610, AT2G18620, AT2G18670, AT2G18720, AT2G18735, AT2G18740, AT2G18750, AT2G19146, AT2G19260, AT2G19300, AT2G19310, AT2G19410, AT2G19460, AT2G19630, AT2G19780, AT2G20270, AT2G20360, AT2G20465, AT2G20495, AT2G20590, AT2G20625, AT2G20635, AT2G20723, AT2G20780,
AT2G20784, AT2G20830, AT2G20835, AT2G20930, AT2G20940, AT2G20950, AT2G21080, AT2G21090, AT2G21130, AT2G21180, AT2G21187, AT2G21190, AT2G21237, AT2G21250, AT2G21300, AT2G21385, AT2G21420, AT2G21440, AT2G21480, AT2G21550, AT2G21640, AT2G21690, AT2G21700, AT2G21760, AT2G22070,
AT2G22088, AT2G22155, AT2G22160, AT2G22270, AT2G22280, AT2G22340, AT2G22420, AT2G22520, AT2G22530, AT2G22590, AT2G22795, AT2G22820, AT2G22821, AT2G22900, AT2G23040, AT2G23100, AT2G23110, AT2G23118, AT2G23120, AT2G23348, AT2G23390, AT2G23400, AT2G23672, AT2G23755, AT2G23840,
AT2G24030, AT2G24060, AT2G24230, AT2G24300, AT2G24310, AT2G24360, AT2G24410, AT2G24420, AT2G24513, AT2G24545, AT2G24560, AT2G24615, AT2G24681, AT2G24683, AT2G24755, AT2G24780, AT2G24945, AT2G25130, AT2G25185, AT2G25200, AT2G25250, AT2G25355, AT2G25430, AT2G25460, AT2G25530,
AT2G25570, AT2G25625, AT2G25690, AT2G25697, AT2G25735, AT2G25737, AT2G25760, AT2G25950, AT2G25964, AT2G26050, AT2G26090, AT2G26120, AT2G26135, AT2G26355, AT2G26390, AT2G26511, AT2G26692, AT2G26720, AT2G26840, AT2G27310, AT2G27360, AT2G27385, AT2G27390, AT2G27410, AT2G27430,
AT2G27480, AT2G27500, AT2G27630, AT2G27680, AT2G27750, AT2G27790, AT2G27830, AT2G27900, AT2G27950, AT2G28050, AT2G28090, AT2G28120, AT2G28130, AT2G28360, AT2G28370, AT2G28450, AT2G28460, AT2G28600, AT2G28625, AT2G28720, AT2G28730, AT2G28780, AT2G28920, AT2G28990, AT2G29500,
AT2G29510, AT2G29520, AT2G29620, AT2G29654, AT2G29679, AT2G30150, AT2G30300, AT2G30320, AT2G30350, AT2G30550, AT2G30560, AT2G30680, AT2G30820, AT2G31005, AT2G31010, AT2G31140, AT2G31218, AT2G31220, AT2G31560, AT2G31580, AT2G31585, AT2G31725, AT2G31940, AT2G31990, AT2G32040,
AT2G32070, AT2G32090, AT2G32170, AT2G32350, AT2G32360, AT2G32415, AT2G32487, AT2G32630, AT2G32820, AT2G32850, AT2G32970, AT2G33000, AT2G33006, AT2G33010, AT2G33051, AT2G33090, AT2G33170, AT2G33175, AT2G33260, AT2G33300, AT2G33390, AT2G33400, AT2G33410, AT2G33420, AT2G33435,
AT2G33550, AT2G33630, AT2G33640, AT2G33655, AT2G33690, AT2G33705, AT2G33780, AT2G33847, AT2G33850, AT2G33855, AT2G34050, AT2G34060, AT2G34100, AT2G34160, AT2G34210, AT2G34224, AT2G34230, AT2G34290, AT2G34300, AT2G34310, AT2G34360, AT2G34370, AT2G34380, AT2G34530, AT2G34580,
AT2G34585, AT2G34590, AT2G34700, AT2G34910, AT2G34970, AT2G35080, AT2G35120, AT2G35208, AT2G35410, AT2G35450, AT2G35460, AT2G35470, AT2G35480, AT2G35540, AT2G35730, AT2G35765, AT2G35830, AT2G35859, AT2G35880, AT2G35900, AT2G36030, AT2G36130, AT2G36140, AT2G36145, AT2G36200,
AT2G36220, AT2G36240, AT2G36260, AT2G36295, AT2G36300, AT2G36320, AT2G36570, AT2G36571, AT2G36580, AT2G36650, AT2G36695, AT2G36710, AT2G36854, AT2G36895, AT2G36950, AT2G36970, AT2G37000, AT2G37020, AT2G37100, AT2G37140, AT2G37195, AT2G37200, AT2G37240, AT2G37310, AT2G37320,
AT2G37362, AT2G37370, AT2G37478, AT2G37480, AT2G37555, AT2G37580, AT2G37585, AT2G37780, AT2G37810, AT2G37820, AT2G37890, AT2G37910, AT2G37980, AT2G38010, AT2G38025, AT2G38030, AT2G38070, AT2G38100, AT2G38152, AT2G38330, AT2G38350, AT2G38365, AT2G38410, AT2G38420, AT2G38430,
AT2G38480, AT2G38550, AT2G38590, AT2G38630, AT2G38690, AT2G38730, AT2G38780, AT2G38800, AT2G38870, AT2G39020, AT2G39100, AT2G39240, AT2G39360, AT2G39415, AT2G39420, AT2G39430, AT2G39520, AT2G39540, AT2G39600, AT2G39620, AT2G39630, AT2G39650, AT2G39670, AT2G39710, AT2G39805,
AT2G39855, AT2G39860, AT2G39865, AT2G39870, AT2G40050, AT2G40130, AT2G40200, AT2G40233, AT2G40270, AT2G40280, AT2G40290, AT2G40400, AT2G40450, AT2G40460, AT2G40480, AT2G40600, AT2G40760, AT2G40770, AT2G40780, AT2G40860, AT2G41050, AT2G41060, AT2G41120, AT2G41130, AT2G41178,
AT2G41225, AT2G41231, AT2G41312, AT2G41342, AT2G41400, AT2G41440, AT2G41470, AT2G41475, AT2G41600, AT2G41610, AT2G41670, AT2G41710, AT2G41730, AT2G41760, AT2G41800, AT2G41810, AT2G41870, AT2G42150, AT2G42170, AT2G42240, AT2G42270, AT2G42290, AT2G42300, AT2G42310, AT2G42320,
AT2G42370, AT2G42390, AT2G42425, AT2G42450, AT2G42480, AT2G42485, AT2G42520, AT2G42550, AT2G42690, AT2G42700, AT2G42730, AT2G42920, AT2G42955, AT2G42970, AT2G42975, AT2G43110, AT2G43137, AT2G43138, AT2G43140, AT2G43150, AT2G43160, AT2G43180, AT2G43210, AT2G43235, AT2G43240,
AT2G43300, AT2G43440, AT2G43445, AT2G43450, AT2G43465, AT2G43490, AT2G43500, AT2G43580, AT2G43590, AT2G43620, AT2G43630, AT2G43700, AT2G43850, AT2G43890, AT2G43930, AT2G44040, AT2G44060, AT2G44175, AT2G44210, AT2G44300, AT2G44310, AT2G44340, AT2G44370, AT2G44410, AT2G44525,
AT2G44630, AT2G44640, AT2G44700, AT2G44735, AT2G44760, AT2G44800, AT2G44830, AT2G44940, AT2G44970, AT2G45126, AT2G45161, AT2G45290, AT2G45434, AT2G45460, AT2G45540, AT2G45590, AT2G45670, AT2G45700, AT2G45710, AT2G45720, AT2G45730, AT2G45820, AT2G45910, AT2G45930, AT2G45990,
AT2G46120, AT2G46140, AT2G46170, AT2G46200, AT2G46290, AT2G46490, AT2G46520, AT2G46535, AT2G46580, AT2G46620, AT2G46630, AT2G46900, AT2G46915, AT2G46930, AT2G47115, AT2G47120, AT2G47350, AT2G47410, AT2G47550, AT2G47610, AT2G47680, AT2G47690, AT2G47710, AT2G47720, AT2G47780,
AT2G47830, AT2G47844, AT2G47850, AT2G47890, AT2G47970, AT2G48080, AT3G01060, AT3G01085, AT3G01142, AT3G01160, AT3G01170, AT3G01202, AT3G01210, AT3G01311, AT3G01319, AT3G01325, AT3G01327, AT3G01329, AT3G01340, AT3G01360, AT3G01430, AT3G01450, AT3G01490, AT3G01520, AT3G01560,
AT3G01570, AT3G01572, AT3G01620, AT3G01630, AT3G01705, AT3G01720, AT3G01730, AT3G01760, AT3G01810, AT3G01820, AT3G01830, AT3G01850, AT3G01860, AT3G01920, AT3G01930, AT3G01950, AT3G02010, AT3G02030, AT3G02250, AT3G02270, AT3G02290, AT3G02420, AT3G02480, AT3G02510, AT3G02530,
AT3G02640, AT3G02645, AT3G02650, AT3G02700, AT3G02710, AT3G02740, AT3G02750, AT3G02790, AT3G02900, AT3G02930, AT3G03070, AT3G03100, AT3G03240, AT3G03270, AT3G03280, AT3G03290, AT3G03320, AT3G03341, AT3G03350, AT3G03405, AT3G03410, AT3G03420, AT3G03500, AT3G03580, AT3G03590,
AT3G03610, AT3G03770, AT3G03847, AT3G03852, AT3G03870, AT3G03880, AT3G03890, AT3G03920, AT3G03970, AT3G03980, AT3G03990, AT3G04000, AT3G04040, AT3G04140, AT3G04160, AT3G04270, AT3G04350, AT3G04470, AT3G04525, AT3G04600, AT3G04640, AT3G04650, AT3G04732, AT3G04780, AT3G04854
